Organism: Homo sapiens
Source: DISEASES (Jensen lab), knowledge channel; confidence from 1 to 5

Genes annotated directly: confidence 5, MedlinePlus (19):
- CAST (calpastatin)
- COL4A3 (collagen type IV alpha 3 chain)
- COL4A4 (collagen type IV alpha 4 chain)
- COL5A1 (collagen type V alpha 1 chain)
- DOCK9 (dedicator of cytokinesis 9)
- FNDC3B (fibronectin type III domain containing 3B)
- FOXO1 (forkhead box O1)
- HGF (hepatocyte growth factor)
- IL1A (interleukin 1 alpha)
- IL1RN (interleukin 1 receptor antagonist)
- LOX (lysyl oxidase)
- MIR184 (microRNA 184)
- RAB3GAP1 (RAB3 GTPase activating protein catalytic subunit 1)
- SLC4A11 (solute carrier family 4 member 11)
- TGFBI (transforming growth factor beta induced)
- VSX1 (visual system homeobox 1)
- WNT10A (Wnt family member 10A)
- ZEB1 (zinc finger E-box binding homeobox 1)
- ZNF469 (zinc finger protein 469)

Term: keratoconus
A corneal disease characterized by structural changes within the cornea causing it to thin and change, leading to a protruding conical shape.
Identifier: DOID:10126
Synonyms: conical cornea
Parent terms: is a corneal disease
